Organism: Homo sapiens
Source: Human Phenotype Ontology gene annotations

Genes with this phenotype in their diseases (55):
- ACOX1 (acyl-CoA oxidase 1): peroxisomal acyl-CoA oxidase deficiency (OMIM:264470)
- ALG11 (ALG11 alpha-1,2-mannosyltransferase): ALG11-CDG (ORPHA:280071, occasional); ALG11-congenital disorder of glycosylation (OMIM:613661, 1/2)
- ALG12 (ALG12 alpha-1,6-mannosyltransferase): ALG12-CDG (ORPHA:79324, very rare); ALG12-congenital disorder of glycosylation (OMIM:607143, 1/1)
- ALG2 (ALG2 alpha-1,3/1,6-mannosyltransferase): congenital disorder of glycosylation, type Ii (OMIM:607906, 1/3)
- ALG3 (ALG3 alpha-1,3- mannosyltransferase): ALG3-CDG (ORPHA:79321, occasional)
- ALG8 (ALG8 alpha-1,3-glucosyltransferase): ALG8-CDG (ORPHA:79325, occasional)
- ALG9 (ALG9 alpha-1,2-mannosyltransferase): ALG9-congenital disorder of glycosylation (OMIM:608776, 1/1); ALG9-CDG (ORPHA:79328, frequent)
- AMOTL1 (angiomotin like 1): craniofaciocardiohepatic syndrome (OMIM:621192, 2/2)
- ATN1 (atrophin 1): congenital hypotonia, epilepsy, developmental delay, and digital anomalies (OMIM:618494, 2/8)
- ATXN7L3 (ataxin 7 like 3): Harel-Tora neurodevelopmental syndrome (OMIM:621377, 1/1)
- B4GALT1 (beta-1,4-galactosyltransferase 1): B4GALT1-CDG (ORPHA:79332, occasional)
- BICRA (BRD4 interacting chromatin remodeling complex associated protein): Coffin-Siris syndrome 12 (OMIM:619325, 1/12)
- C18orf32 (chromosome 18 open reading frame 32): glycosylphosphatidylinositol biosynthesis defect 25 (OMIM:619985, 1/1)
- CACNA1C (calcium voltage-gated channel subunit alpha1 C): neurodevelopmental disorder with hypotonia, language delay, and skeletal defects with or without seizures (OMIM:620029, 1/1)
- COG7 (component of oligomeric golgi complex 7): COG7-congenital disorder of glycosylation (OMIM:608779)
- DEF6 (DEF6 guanine nucleotide exchange factor): immunodeficiency 87 and autoimmunity (OMIM:619573, 1/3)
- DLK1 (delta like non-canonical Notch ligand 1): Kagami-Ogata syndrome due to paternal uniparental disomy of chromosome 14 (ORPHA:96334, occasional)
- DPAGT1 (dolichyl-phosphate N-acetylglucosaminephosphotransferase 1): DPAGT1-CDG (ORPHA:86309, occasional); DPAGT1-congenital disorder of glycosylation (OMIM:608093)
- DPM1 (dolichyl-phosphate mannosyltransferase subunit 1, catalytic): DPM1-CDG (ORPHA:79322, occasional)
- EBF3 (EBF transcription factor 3): hypotonia, ataxia, and delayed development syndrome (OMIM:617330, 1/3)
- EIF4A2 (eukaryotic translation initiation factor 4A2): neurodevelopmental disorder with hypotonia and speech delay, with or without seizures (OMIM:620455, 1/1)
- EZH2 (enhancer of zeste 2 polycomb repressive complex 2 subunit): Weaver syndrome (OMIM:277590, 1/3)
- HNRNPK (heterogeneous nuclear ribonucleoprotein K): Neurodevelopmental disorder-craniofacial dysmorphism-cardiac defect-skeletal anomalies syndrome due to a point mutation (ORPHA:453504, occasional); Au-Kline syndrome (OMIM:616580, 1/2); Neurodevelopmental disorder-craniofacial dysmorphism-cardiac defect-skeletal anomalies syndrome due to 9q21.3 microdeletion (ORPHA:352665, occasional)
- INTU (inturned planar cell polarity protein): orofaciodigital syndrome 17 (OMIM:617926, 1/1)
- JARID2 (jumonji and AT-rich interaction domain containing 2): developmental delay with variable intellectual disability and dysmorphic facies (OMIM:620098, 1/16)
- KAT6A (lysine acetyltransferase 6A): autosomal dominant intellectual disability-craniofacial anomalies-cardiac defects syndrome (OMIM:616268, 1/4)
- KMT2B (lysine methyltransferase 2B): intellectual developmental disorder, autosomal dominant 68 (OMIM:619934, 1/9)
- LBR (lamin B receptor): regressive spondylometaphyseal dysplasia (OMIM:618019, 1/2)
- LEF1 (lymphoid enhancer binding factor 1): Ectodermal dysplasia 17 with or without limb malformations (OMIM:621224, 1/10)
- MAN1B1 (mannosidase alpha class 1B member 1): MAN1B1-CDG (ORPHA:397941, occasional); Rafiq syndrome (OMIM:614202, 9/19)
- MEG3 (maternally expressed 3): Kagami-Ogata syndrome due to paternal uniparental disomy of chromosome 14 (ORPHA:96334, occasional)
- MGAT2 (alpha-1,6-mannosyl-glycoprotein 2-beta-N-acetylglucosaminyltransferase): MGAT2-CDG (ORPHA:79329, occasional)
- MSL2 (MSL complex subunit 2): Karayol-Borroto-Haghshenas neurodevelopmental syndrome (OMIM:620985, 2/25)
- NFIX (nuclear factor I X): 19p13.3 microduplication syndrome (ORPHA:447980, occasional)
- NSUN2 (NOP2/Sun RNA methyltransferase 2): intellectual developmental disorder, autosomal recessive 5 (OMIM:611091, 1/1)
- PEX3 (peroxisomal biogenesis factor 3): peroxisome biogenesis disorder 10B (OMIM:617370, 1/1)
- PIGT (phosphatidylinositol glycan anchor biosynthesis class T): multiple congenital anomalies-hypotonia-seizures syndrome 3 (OMIM:615398, 2/4); Intellectual disability-seizures-hypophosphatasia-ophthalmic-skeletal anomalies syndrome (ORPHA:369837, occasional)
- PMM2 (phosphomannomutase 2): PMM2-CDG (ORPHA:79318, frequent)
- RERE (arginine-glutamic acid dipeptide repeats): neurodevelopmental disorder with or without anomalies of the brain, eye, or heart (OMIM:616975, 1/10)
- RFT1 (RFT1 glycolipid translocator homolog): RFT1-congenital disorder of glycosylation (OMIM:612015, 2/3); RFT1-CDG (ORPHA:244310, frequent)
- RNU4-2 (RNA, U4 small nuclear 2): neurodevelopmental disorder with hypotonia, brain anomalies, distinctive facies, and absent language (OMIM:620851, 1/50)
- RTL1 (retrotransposon Gag like 1): Kagami-Ogata syndrome due to paternal uniparental disomy of chromosome 14 (ORPHA:96334, occasional)
- SET (SET nuclear proto-oncogene): intellectual developmental disorder, autosomal dominant 58 (OMIM:618106, 1/5)
- SLC25A46 (solute carrier family 25 member 46): neuropathy, hereditary motor and sensory, type 6B (OMIM:616505)
- SLC35A2 (solute carrier family 35 member A2): SLC35A2-CDG (ORPHA:356961, occasional)
- SLC4A10 (solute carrier family 4 member 10): neurodevelopmental disorder with hypotonia and characteristic brain abnormalities (OMIM:620746, 1/5)
- SOX6 (SRY-box transcription factor 6): Tolchin-Le Caignec syndrome (OMIM:618971, 1/19)
- SRD5A3 (steroid 5 alpha-reductase 3): SRD5A3-congenital disorder of glycosylation (OMIM:612379, 2/7)
- STT3A (STT3 oligosaccharyltransferase complex catalytic subunit A): congenital disorder of glycosylation, type Iw, autosomal dominant (OMIM:619714, 4/16)
- TBX3 (T-box transcription factor 3): ulnar-mammary syndrome (OMIM:181450)
- TCF20 (transcription factor 20): developmental delay with variable intellectual impairment and behavioral abnormalities (OMIM:618430, 2/2)
- TRAF7 (TNF receptor associated factor 7): cardiac, facial, and digital anomalies with developmental delay (OMIM:618164, 6/42)
- TWIST2 (twist family bHLH transcription factor 2): Barber-Say syndrome (OMIM:209885, 1/12)
- WAC (WW domain containing adaptor with coiled-coil): DeSanto-Shinawi syndrome due to WAC point mutation (OMIM:616708); Facial dysmorphism-developmental delay-behavioral abnormalities syndrome due to WAC point mutation (ORPHA:466950, occasional)
- WASF1 (WASP family member 1): neurodevelopmental disorder with absent language and variable seizures (OMIM:618707, 1/4)

Genes in whose patients this phenotype was looked for and not seen (1):
- PMM2 : PMM2-congenital disorder of glycosylation (OMIM:212065, 0/3)

Phenotype: Inverted nipples
The presence of nipples that instead of pointing outward are retracted inwards.
Identifier: HP:0003186
Synonyms: Invaginated nipples
Parent terms: is a Abnormal nipple morphology
